Disease: exostosis
Species: Rattus norvegicus
Database: Alliance of Genome Resources disease annotations
Description: A hyperostosis that involves formation of new bone on the surface of preexisting bone.
Identifier: DOID:203
Synonyms: bony outgrowth; exostoses; orbital exostosis; swimmer's exostosis
Parent terms: is a hyperostosis
Child terms with annotated genes: hereditary multiple exostoses (6)
Evidence codes: IEP expression pattern

Associated genes (2):
- Igf1 (insulin-like growth factor 1): marker, IEP PMID:10499542
- Gh1 (growth hormone 1): marker, IEP PMID:10499542

Further genes annotated to more specific terms (6):
- Ext1 (exostosin glycosyltransferase 1)
- Ext2 (exostosin glycosyltransferase 2)
- Extl1 (exostosin-like glycosyltransferase 1)
- Extl3 (exostosin-like glycosyltransferase 3)
- Pth1r (parathyroid hormone 1 receptor)
- Ptpn11 (protein tyrosine phosphatase, non-receptor type 11)
